Organism: Drosophila melanogaster
Source: Gene Ontology annotations
Aspect: biological process
Evidence codes: IBA biological aspect of ancestor; IEA electronic annotation; IGI genetic interaction

Genes annotated directly (3):
- PlexA (Plexin A): involved in, IGI with Sema1a (part of photoreceptor cell axon guidance) PMID:20826677; IGI with Rho1 (part of photoreceptor cell axon guidance) PMID:20826677; IEA; IBA
- PlexB (Plexin B): involved in, IEA; IBA
- Sema1a (Semaphorin 1a): involved in, IGI with Rho1 PMID:20826677; IGI with PlexA PMID:20826677; IBA

Genes annotated directly: involved in, IBA (4):
- Sema5c (Semaphorin 5c)
- Sema1b (Semaphorin 1b)
- Sema2a (Semaphorin 2a)
- Sema2b (Semaphorin 2b)

GO term: semaphorin-plexin signaling pathway
The series of molecular signals generated as a consequence of a semaphorin receptor (composed of a plexin and a neurophilin) binding to a semaphorin ligand.
Identifier: GO:0071526
Synonyms: semaphorin-plexin signalling pathway
Parent terms: is a cell surface receptor signaling pathway
